Organism: Homo sapiens
Source: Harmonizome dataset GWASdb SNP-Disease Associations
Set type: disease
Association: gene-disease associations by manual GWAS curation
Measurement: genetic association by data aggregation from genome-wide association and other genetic association studies

Genes (41):
JAK2, CBX7, DNAH11, CDCA7L, MYNN, CCND1, PSORS1C1, ULK4, LRRC34, DTNB, TNFRSF13B, LRRIQ4, LRRC31, PSORS1C2, PPT2, POU5F1, DIO1, MED24, CDH12, LCOR, POLQ, ANKRD11, CDH13, CCHCR1, MXI1,
APOBEC3H, PHF2P1, SLC44A4, ILF2, TCF19, ARMC9, AKAP7, TNKS, TSBP1, HERC2, GPSM3, BAG6, MECOM, ABHD16A, NOTCH4, C6orf47

Set: bone marrow cancer
A hematopoietic cancer that derives_from the blood-forming stem cells of the bone marrow. (Human Disease Ontology, DOID_4960)
Link: http://jjwanglab.org/gwasdb/gwasdb2/gwasdb2/go_trait/DOID:4960
